Gene set: PMC9691391-7945884.f3.pdf-199-ENSG00000101349 PAK5
Species: Homo sapiens
Database: Enrichr library Rummagene kinases
Study: PMC9691391
Set type: gene sets mined from supplementary tables of open-access papers
Resource: https://rummagene.com/

Genes (29):
CCDC93 PRKCI YBEY TTLL11 UBR2 PHKG1 STAM ITGA6 ALG10B ZNF410 ZBTB26 CAPN15 ALG10 SEC22C QTRT2 CDKL1 BOLA2B EIF3I DTNB AFAP1L1 AZIN2 XTBD1 TIPE1 GAMT E2F4
PALB2 PLA2G6 AHNAK BOLA2
